Organism: Homo sapiens
Source: Harmonizome dataset DepMap CRISPR Gene Dependency
Set type: cell line
Association: gene-cell line associations by sensitivity of cell line to gene knockdown
Measurement: relative cell proliferation

Genes (445):
NKD2, SEMA4B, VAX2, XIAP, HCST, DGKD, APP, TENT5D, DRD3, ZNF561, ARL13B, NAGK, SBSN, SELENOI, CHRNB2, CNN1, ELMO3, TNRC6B, CLEC4G, CST6, SLCO1B3, PIGM, CXCL9, NPC1, PPP1R14A,
ROGDI, CMTR2, KLHL33, KLF4, HMHB1, SRC, ZNF135, ACVR2A, CYP2D6, GPR151, RAPH1, MYO10, PODNL1, CAPS, PPP2R5B, ACVR1C, ITGA3, EHD1, KCNMA1, PPIL3, NRTN, OR10K1, BCAR3, GALNT4, IQGAP3,
FOXRED2, REV1, GOLGA2, MCEMP1, SLC7A14, GIN1, GK2, DNASE2, HLA-DOA, TIAL1, SEMA4A, SAPCD2, AKT2, WASHC2A, CELF1, KLHL42, AVEN, TRIM45, CACNA1A, RBM5, FBXL12, MANSC1, EGLN3, TP63, IL36G,
LZTR1, EFEMP2, KHSRP, SYNE4, COG5, DPH7, TMEM229B, HNRNPA0, MUC1, SLC13A3, KCNK7, UNC45A, PPHLN1, ATXN2L, STAT3, MYL6, SKIC3, B3GNT9, P2RY11, FEM1B, PINLYP, NSMF, TNKS2, HAO2, MTMR3,
RSU1, ICAM3, METTL23, PLCXD2, FERMT1, ZNF226, U2AF1L4, JAK1, FAM13C, CASTOR2, SCGB2A1, PPIG, SOX7, STIM1, TRIM46, RAD23A, TSHB, PSAP, SYT10, DAPK3, TMEM217, STBD1, CRABP2, ACTA2, RIMS1,
KCNK4, ZBED3, PUM2, VPS4B, RAC2, OR2C1, NACC1, SLC44A2, TM7SF2, RYR1, CSNK1A1L, CACNA1I, ZNF80, ZNF74, AIFM3, KCNH6, SIRT2, CTNNA1, FLACC1, FAM219A, SLC39A6, ATP11B, PLA2G15, FGF5, EEIG2,
LINS1, HNRNPAB, ZNF569, BAZ1B, KCNN3, TMEM50B, NET1, WWP2, TNS4, NUDT8, FBN3, GRK2, TNRC18, TRIR, YWHAG, DMKN, ARL5C, S100A11, PRKACA, DOCK6, MAP4K2, COL17A1, WFDC2, AFAP1L1, FGFBP3,
FBXW9, DOCK5, GGCX, ZNF705G, DESI1, TGFB3, KRTCAP2, STK38L, CBY1, ZNF462, OPRM1, MARCHF7, ZC3H4, TMT1B, AXIN1, MUCL1, PTPN1, DNAH7, PKLR, SBK1, FOCAD, DRG1, PYGB, LRFN3, SLC6A19,
WDR5B, ESCO2, ESRP2, MRC2, IFT80, TCF7L1, ANKLE1, PARM1, IREB2, BIRC2, CDK2AP2, DGKH, ITGA4, NEMF, CXCL2, SCARB2, IFI27L1, IL21, PYGM, KLF7, STAT2, TMEM39A, CD151, IFNL1, PRPSAP1,
TPPP, NCOA5, DOLPP1, TASOR2, MCEE, CLEC4M, FGFR1OP2, TCEA3, LRCH4, FBP1, PTPRE, BGLAP, CNPY2, GZMB, MOGS, LACTB, SEPTIN3, NPC2, VWA7, NRM, RAPGEFL1, SCGB1D1, SOWAHB, ZNF829, FFAR2,
AAK1, OR51G2, HAPLN4, ASNS, PPFIA1, RNF41, ZNF106, IFIT2, OR7G2, CEP68, SOCS6, RIPK1, GAL3ST1, NUDCD2, MSH2, LDLRAD1, USP11, SMKR1, SSR2, RXFP4, DPM3, JUNB, COG7, UPP1, POU5F1,
UBE2D4, ITGB1, TRPV3, VPS50, C19orf38, DPH2, SNX32, CREG1, NAV2, SNX15, FBLN5, CTSW, KBTBD11, INS, TM4SF4, GRIN2C, SFXN5, GPHA2, C19orf47, KRT33A, CERT1, SLC11A2, GPSM2, C10orf90, HSPA13,
NOL3, CNPY3, GDAP2, SLC22A14, PCP2, GTSF1, SAMD4B, AKR1B1, EHF, CA4, OLA1, DPP3, NCF4, CBLL1, NKX2-2, SNAP29, H2AC21, TSPEAR, TRIP6, C16orf54, RRBP1, SPAG17, CAPNS1, ZNF490, GRAMD2A,
PLPPR2, GPATCH8, STT3A, ROBO1, SSR1, USF2, CD22, LGI3, C1QTNF4, GAL3ST3, PSRC1, ZBTB37, TTC9C, TM9SF4, INSYN1, ST7, MYL12B, SPANXB1, RAPGEF1, PAXIP1, ZNF134, TLCD3B, NEK1, HDAC6, ZFP91,
RCSD1, ADAMTS10, ACSM6, TPTE2, GGN, FAM187B, PLA2G3, SLAMF9, SCFD2, COP1, MED23, IL6ST, FLRT1, TRAF2, MPP2, DEPDC1, IRS2, NFKBIE, DNAJB6, SV2A, LUZP1, CALN1, OR6K2, ZNF658, PDZD11,
SLPI, WDR87, CFAP299, ESRP1, SP1, ORAI3, IL15RA, TFAP4, HAPLN2, TBC1D10A, CSRP2, PTK7, COG6, TTC9B, LANCL1, ARL6IP6, TGM4, BRD7, GATAD2A, SEC16B, EIF2D, SIX1, BLTP3A, LIPJ, SUGP2,
NT5C3B, DCAF6, C2orf80, TNRC6A, ANKRD27, CEPT1, NAAA, GPR75, VAPA, C11orf68, C2orf68, MEA1, SPCS1, IFI30, MEX3A, KREMEN1, CEP250, WASF1, ATP2A3, PRMT6, HSF4, CLCA4, ZRANB2, TESPA1, PTGFRN,
GMCL1, PROKR1, ANGPTL8, RAB5A, KLHL3, DNAJC21, TMEM87B, SIRT5, CCDC178, TIAM1, STEEP1, SLC38A2, ITIH4, CNOT9, POLQ, HUNK, SPAG9, ALG5, GCN1, DHX58

Set: KKU213
Intrahepatic Cholangiocarcinoma cell line (Cancer Dependency Map)
Link: https://depmap.org/portal/cell_line/ACH-001538
